Phenotype: Abnormal temper tantrums
Species: Homo sapiens
Database: Human Phenotype Ontology gene annotations
Description: Temper tantrums are brief episodes of extreme, unpleasant, and sometimes aggressive behaviors in response to frustration or anger, which are a normal part of development in toddlers. Temper tantrums that occur more frequently in a given time and/or are more severe in symptomatology and/or longer in duration and/or inappropriate for the given age compared to a temper tantrum that naturally occurs as a part of the developmental process are classified as abnormal temper tantrums.
Identifier: HP:0025160
Parent terms: is a Recurrent maladaptive behavior
Child terms with annotated genes: Frequent temper tantrums (16); Severe temper tantrums (6)

Genes with this phenotype in their diseases (18):
- CTCF (CCCTC-binding factor): CTCF-related neurodevelopmental disorder (ORPHA:363611, occasional)
- SRCAP (Snf2 related CREBBP activator protein): Floating-Harbor syndrome (ORPHA:2044, occasional)
- USP7 (ubiquitin specific peptidase 7): Hao-Fountain syndrome due to 16p13.2 microdeletion (ORPHA:500055, occasional)
- ADNP (activity dependent neuroprotector homeobox): Helsmoortel-Van der Aa syndrome (ORPHA:404448, frequent)
- SIM1 (SIM bHLH transcription factor 1): 6q16 microdeletion syndrome (ORPHA:171829, frequent); SIM1-related Prader-Willi-like syndrome (ORPHA:398079, frequent)
- CTNNB1 (catenin beta 1): Intellectual disability-eye abnormalities-microcephaly-peripheral spasticity syndrome (ORPHA:404473, occasional)
- NDN (necdin, MAGE family member): Prader-Willi syndrome due to paternal deletion of 15q11q13 type 2 (ORPHA:177904, frequent); Prader-Willi syndrome due to paternal deletion of 15q11q13 type 1 (ORPHA:177901, frequent); Prader-Willi syndrome due to maternal uniparental disomy of chromosome 15 (ORPHA:98754, frequent)
- CNTNAP2 (contactin associated protein 2): CNTNAP2-related developmental and epileptic encephalopathy (ORPHA:163681, occasional)
- PACS1 (phosphofurin acidic cluster sorting protein 1): Schuurs-Hoeijmakers syndrome (ORPHA:329224, frequent)
- MAGEL2 (MAGE family member L2): Prader-Willi syndrome due to paternal deletion of 15q11q13 type 2 (ORPHA:177904, frequent); Prader-Willi syndrome due to paternal deletion of 15q11q13 type 1 (ORPHA:177901, frequent); Schaaf-Yang syndrome (ORPHA:398069, frequent); 1 more
- SNRPN (small nuclear ribonucleoprotein polypeptide N): Prader-Willi syndrome due to paternal deletion of 15q11q13 type 2 (ORPHA:177904, frequent); Prader-Willi syndrome due to paternal deletion of 15q11q13 type 1 (ORPHA:177901, frequent); Prader-Willi syndrome due to translocation (ORPHA:177907, frequent); 1 more
- TUBB2B (tubulin beta 2B class IIb): Polymicrogyria due to TUBB2B mutation (ORPHA:300573, occasional)
- FOXP2 (forkhead box P2): 7q31 microdeletion syndrome (ORPHA:251061, occasional)
- MYT1L (myelin transcription factor 1 like): MYT1L-related developmental delay-intellectual disability-obesity syndrome (ORPHA:647799, occasional)
- GBA1 (glucosylceramidase beta 1): Gaucher disease-ophthalmoplegia-cardiovascular calcification syndrome (ORPHA:2072, very rare)
- RAI1 (retinoic acid induced 1): Smith-Magenis syndrome (ORPHA:819, frequent)
- OCA2 (OCA2 melanosomal transmembrane protein): Prader-Willi syndrome due to paternal deletion of 15q11q13 type 2 (ORPHA:177904, frequent); Prader-Willi syndrome due to paternal deletion of 15q11q13 type 1 (ORPHA:177901, frequent); Prader-Willi syndrome due to maternal uniparental disomy of chromosome 15 (ORPHA:98754, frequent)
- PPP2R5D (protein phosphatase 2 regulatory subunit B'delta): Houge-Janssens syndrome type 1 (ORPHA:457279, frequent)

Further genes annotated to more specific terms (22):
- LRRC7 (leucine rich repeat containing 7)
- SCN8A (sodium voltage-gated channel alpha subunit 8)
- NOTCH3 (notch receptor 3)
- RSRC1 (arginine and serine rich coiled-coil 1)
- CLCN3 (Cl-/H+ antiporter 3)
- KDM6B (lysine demethylase 6B)
- SETBP1 (SET binding protein 1)
- CSNK2A1 (casein kinase 2 alpha 1)
- TAOK1 (TAO kinase 1)
- KAT5 (lysine acetyltransferase 5)
- ACBD6 (acyl-CoA binding domain containing 6)
- ARPC4 (actin related protein 2/3 complex subunit 4)
- SATB2 (SATB homeobox 2)
- GNAI1 (G protein subunit alpha i1)
- TLK2 (tousled like kinase 2)
- TACO1 (translational activator of cytochrome c oxidase I)
- PAN2 (poly(A) specific ribonuclease subunit PAN2)
- OFD1 (OFD1 centriole and centriolar satellite protein)
- DPF2 (double PHD fingers 2)
- WARS2 (tryptophanyl tRNA synthetase 2, mitochondrial)
- MAU2 (MAU2 sister chromatid cohesion factor)
- RNU5B-1 (RNA, U5B small nuclear 1)
